# TG(20:3(5Z,8Z,11Z)/o-18:0/20:5(5Z,8Z,11Z,14Z,17Z))

Organism: Homo sapiens
Source: Harmonizome dataset HMDB Metabolites of Enzymes
Set type: metabolite
Association: protein-metabolite associations by manual literature curation
Measurement: association by literature curation

Genes (34):
MOGAT1 CPT1B LIPC APOA1 CPT1A APOC3 P4HB MOGAT3 PNLIPRP1 CES1 APOA5 PNLIP LIPF PLB1 MOGAT2 CPT2 CEL PNPLA3 LPL CD36 MGLL MTTP PNPLA4 APOA4 DGAT1
DGAT2 LIPE PNLIPRP2 CETP LIPG APOE LIPA SLC27A1 APOB

Link: http://www.hmdb.ca/metabolites/HMDB51405
